Organism: Schizosaccharomyces pombe
Source: Gene Ontology annotations
Aspect: biological process
Evidence codes: EXP inferred from experiment; IBA biological aspect of ancestor; IC inferred by curator; IEA electronic annotation; IGI genetic interaction; IMP mutant phenotype; ISO sequence orthology

Genes annotated directly (7):
- ilv1 (acetolactate synthase catalytic subunit): involved in, IC PMID:8299177
- eca39 (branched chain amino acid aminotransferase Eca39): involved in, IGI with UniProtKB:P38891 PMID:9483807
- leu2 (3-isopropylmalate dehydratase Leu2): involved in, EXP PMID:17248775; IEA
- leu3 (2-isopropylmalate synthase Leu3): involved in, IGI with UniProtKB:E2D2C5 PMID:20657649; IMP PMID:20657649; IEA; IBA
- ilv6 (acetolactate synthase regulatory subunit Ilv6): involved in, ISO
- leu1 (3-isopropylmalate dehydrogenase): involved in, IGI with SGD:S000000523 PMID:3063400; IEA; IBA
- ilv3 (dihydroxy-acid dehydratase): involved in, IMP PMID:35325114

GO term: L-leucine biosynthetic process
The chemical reactions and pathways resulting in the formation of L-leucine, 2-amino-4-methylpentanoic acid.
Identifier: GO:0009098
Synonyms: L-leucine anabolism; L-leucine biosynthesis; L-leucine formation; L-leucine synthesis
Parent terms: is a L-leucine metabolic process; is a pyruvate family amino acid biosynthetic process; is a branched-chain amino acid biosynthetic process
